childhood hypophosphatasia
Saccharomyces cerevisiae S288C, Alliance of Genome Resources disease annotations

A hypophosphatasia that has material basis in an autosomal recessive mutation of the ALPL gene on chromosome 1p36.12.

Identifier: DOID:0110915
Synonyms: hypophospatasia, childhood
Parent terms: is a hypophosphatasia
Evidence codes: IEA electronic annotation

Associated genes (1):
- PHO8 (alkaline phosphatase PHO8): implicated via orthology, IEA based on ALPL (Hsa), Alpl (Mmu)
